# carnitine transport

Organism: Sus scrofa
Source: Gene Ontology annotations
Aspect: biological process
Evidence codes: IEA electronic annotation

The directed movement of carnitine into, out of or within a cell, or between cells, by means of some agent such as a transporter or pore. Carnitine is a compound that participates in the transfer of acyl groups across the inner mitochondrial membrane.

Genes annotated directly (3):
- SLC22A16 (solute carrier family 22 member 16): involved in, IEA
- SLC22A4 (solute carrier family 22 member 4): involved in, IEA
- SLC22A5 (solute carrier family 22 member 5): involved in, IEA

Further genes annotated to more specific terms (5):
PDZK1, SLC16A9, SLC22A1, SLC25A20, SLC6A14

Identifier: GO:0015879
Synonyms: vitamin Bt transport
Parent terms: is a amino-acid betaine transport
Child terms with annotated genes: (R)-carnitine transport (3); carnitine transmembrane transport (8)
